Organism: Homo sapiens
Source: miEAA, NPInter mature

microRNAs (40):
hsa-miR-10a-3p, hsa-miR-10b-3p, hsa-miR-1233-3p, hsa-miR-1262, hsa-miR-1287-5p, hsa-miR-1912-3p, hsa-miR-1972, hsa-miR-219a-1-3p, hsa-miR-25-3p, hsa-miR-302a-3p, hsa-miR-30b-3p, hsa-miR-30c-1-3p, hsa-miR-30c-2-3p, hsa-miR-3160-3p, hsa-miR-339-3p, hsa-miR-363-5p, hsa-miR-367-3p, hsa-miR-373-3p, hsa-miR-374a-3p, hsa-miR-374b-3p, hsa-miR-378c, hsa-miR-410-3p, hsa-miR-4269, hsa-miR-4299, hsa-miR-4301,
hsa-miR-4314, hsa-miR-485-3p, hsa-miR-490-3p, hsa-miR-504-5p, hsa-miR-505-3p, hsa-miR-516b-3p, hsa-miR-539-5p, hsa-miR-551b-3p, hsa-miR-590-3p, hsa-miR-616-3p, hsa-miR-654-3p, hsa-miR-920, hsa-miR-921, hsa-miR-92a-1-5p, hsa-miR-92b-3p

microRNA set: PAICS
